tRNA (m1A) methyltransferase complex
Canis lupus familiaris, Gene Ontology annotations

A protein complex involved in the catalysis of the formation of the modified nucleotide 1-methyladenosine (m1A) in tRNA. In yeast, it is a heterotetramer of two subunits, Gcd10p and Gcd14p, while in bacteria and archaea it is a homotetramer.

Identifier: GO:0031515
Parent terms: is a tRNA methyltransferase complex
Aspect: cellular component
Evidence codes: IBA biological aspect of ancestor; IEA electronic annotation

Genes annotated directly (3):
- TRMT61A (tRNA methyltransferase 61A): part of, IEA; IBA
- TRMT6 (tRNA methyltransferase 6 non-catalytic subunit): part of, IEA; IBA
- A0A8I3NFT6: part of, IEA; IBA
